# Naproxen

Organism: Homo sapiens
Source: Harmonizome dataset CTD Gene-Chemical Interactions
Set type: chemical
Association: gene-chemical associations by manual literature curation
Measurement: association by literature curation

A methoxynaphthalene that is 2-methoxynaphthalene substituted by a carboxy ethyl group at position 6. Naproxen is a non-steroidal anti-inflammatory drug commonly used for the reduction of pain, fever, inflammation and stiffness caused by conditions such as osteoarthritis, kidney stones, rheumatoid arthritis, psoriatic arthritis, gout, ankylosing spondylitis, menstrual cramps, tendinitis, bursitis, and for the treatment of primary dysmenorrhea. It works by inhibiting both the COX-1 and COX-2 enzymes. (Chemical Entities of Biological Interest Ontology, CHEBI_7476)

Genes (103):
- RETNLB (resistin like beta)
- ABCG2 (ATP binding cassette subfamily G member 2 (JR blood group))
- IL1A (interleukin 1 alpha)
- POMC (proopiomelanocortin)
- RETN (resistin)
- TLR4 (toll like receptor 4)
- CCR4 (C-C motif chemokine receptor 4)
- VCAM1 (vascular cell adhesion molecule 1)
- ERRFI1 (ERBB receptor feedback inhibitor 1)
- CCND1 (cyclin D1)
- IL2 (interleukin 2)
- REN (renin)
- TAL1 (TAL bHLH transcription factor 1, erythroid differentiation factor)
- UGT2B4 (UDP glucuronosyltransferase family 2 member B4)
- SELL (selectin L)
- TIMP3 (TIMP metallopeptidase inhibitor 3)
- PTGS2 (prostaglandin-endoperoxide synthase 2)
- FASLG (Fas ligand)
- SPP1 (secreted phosphoprotein 1)
- SLC22A2 (solute carrier family 22 member 2)
- SLC22A9 (solute carrier family 22 member 9)
- FAS (Fas cell surface death receptor)
- PROK1 (prokineticin 1)
- PLIN2 (perilipin 2)
- FSTL1 (follistatin like 1)
- CCL22 (C-C motif chemokine ligand 22)
- IL5 (interleukin 5)
- CCL2 (C-C motif chemokine ligand 2)
- PRKAA1 (protein kinase AMP-activated catalytic subunit alpha 1)
- IFNG (interferon gamma)
- BDNF (brain derived neurotrophic factor)
- SLCO2A1 (solute carrier organic anion transporter family member 2A1)
- ADIPOQ (adiponectin, C1Q and collagen domain containing)
- SELE (selectin E)
- TNFSF10 (TNF superfamily member 10)
- IL4 (interleukin 4)
- NFKB1 (nuclear factor kappa B subunit 1)
- TIMP2 (TIMP metallopeptidase inhibitor 2)
- TGFB3 (transforming growth factor beta 3)
- UGT2B7 (UDP glucuronosyltransferase family 2 member B7)
- UGT1A9 (UDP glucuronosyltransferase family 1 member A9)
- CCL3 (C-C motif chemokine ligand 3)
- TIMP1 (TIMP metallopeptidase inhibitor 1)
- TEK (TEK receptor tyrosine kinase)
- PRLR (prolactin receptor)
- IDE (insulin degrading enzyme)
- CXCL10 (C-X-C motif chemokine ligand 10)
- IL13 (interleukin 13)
- UGT1A1 (UDP glucuronosyltransferase family 1 member A1)
- PPARG (peroxisome proliferator activated receptor gamma)
- MUSK (muscle associated receptor tyrosine kinase)
- PPARA (peroxisome proliferator activated receptor alpha)
- UGT1A6 (UDP glucuronosyltransferase family 1 member A6)
- AKR1C1 (aldo-keto reductase family 1 member C1)
- GFRA1 (GDNF family receptor alpha 1)
- HCRT (hypocretin neuropeptide precursor)
- SLC22A7 (solute carrier family 22 member 7)
- MMP2 (matrix metallopeptidase 2)
- IL3 (interleukin 3)
- TNFRSF19 (TNF receptor superfamily member 19)
- GFRA2 (GDNF family receptor alpha 2)
- RELA (RELA proto-oncogene, NF-kB subunit)
- CD80 (CD80 molecule)
- CNTF (ciliary neurotrophic factor)
- AKR1C3 (aldo-keto reductase family 1 member C3)
- VEGFA (vascular endothelial growth factor A)
- UGT1A3 (UDP glucuronosyltransferase family 1 member A3)
- IL6 (interleukin 6)
- INHBA (inhibin subunit beta A)
- GH1 (growth hormone 1)
- TGFB2 (transforming growth factor beta 2)
- GHR (growth hormone receptor)
- NGFR (nerve growth factor receptor)
- PDGFA (platelet derived growth factor subunit A)
- CXCL5 (C-X-C motif chemokine ligand 5)
- SLC22A6 (solute carrier family 22 member 6)
- CILK1 (ciliogenesis associated kinase 1)
- IL1B (interleukin 1 beta)
- MIF (macrophage migration inhibitory factor)
- SLC22A11 (solute carrier family 22 member 11)
- NRP1 (neuropilin 1)
- ALB (albumin)
- CX3CL1 (C-X3-C motif chemokine ligand 1)
- LEP (leptin)
- CYP2C9 (cytochrome P450 family 2 subfamily C member 9)
- TGFB1 (transforming growth factor beta 1)
- FGL1 (fibrinogen like 1)
- UGT1A10 (UDP glucuronosyltransferase family 1 member A10)
- FADD (Fas associated via death domain)
- NGF (nerve growth factor)
- ABCB11 (ATP binding cassette subfamily B member 11)
- CNTFR (ciliary neurotrophic factor receptor)
- IL10 (interleukin 10)
- AKR1C2 (aldo-keto reductase family 1 member C2)
- CXCL2 (C-X-C motif chemokine ligand 2)
- TNF (tumor necrosis factor)
- PTGS1 (prostaglandin-endoperoxide synthase 1)
- CTNNB1 (catenin beta 1)
- FGFBP1 (fibroblast growth factor binding protein 1)
- CSF2 (colony stimulating factor 2)
- CCL20 (C-C motif chemokine ligand 20)
- MMP13 (matrix metallopeptidase 13)
- CXCR4 (C-X-C motif chemokine receptor 4)

Link: http://ctdbase.org/detail.go?type=chem&acc=D009288
